# MP_ABNORMAL_CIRCULATING_ADIPONECTIN_LEVEL

Organism: Mus musculus
Source: MSigDB 2026.2.Mm, Mammalian Phenotype Ontology

any anomaly in the blood concentration of a protein hormone that regulates glucose homeostasis and metabolism of lipids; it is normally produced by adipose tissue

Members (47):
- Abhd15 (abhydrolase domain containing 15)
- Actb (actin, beta)
- Adipoq (adiponectin, C1Q and collagen domain containing)
- Adipor1 (adiponectin receptor 1)
- Adipor2 (adiponectin receptor 2)
- Akr1b7 (aldo-keto reductase family 1, member B7)
- Akt1 (Akt serine/threonine kinase 1)
- Alkbh7 (alkB homolog 7)
- Arv1 (ARV1 homolog, fatty acid homeostasis modulator)
- Atm (ataxia telangiectasia mutated)
- Bbs12 (Bardet-Biedl syndrome 12)
- Bcat2 (branched chain aminotransferase 2, mitochondrial)
- Brd2 (bromodomain containing 2)
- Bscl2 (BSCL2 lipid droplet biogenesis associated, seipin)
- Cav1 (caveolin 1, caveolae protein)
- Ccdc92 (coiled-coil domain containing 92)
- Cd36 (CD36 molecule)
- Cdh13 (cadherin 13)
- Ces1d (carboxylesterase 1D)
- Cideb (cell death-inducing DNA fragmentation factor, alpha subunit-like effector B)
- Crebbp (CREB binding protein)
- Dok1 (docking protein 1)
- Ghr (growth hormone receptor)
- Klb (klotho beta)
- Lcn2 (lipocalin 2)
- Lepr (leptin receptor)
- Lipe (lipase E, hormone sensitive type)
- Lmna (lamin A)
- Lnpep (leucyl/cystinyl aminopeptidase)
- Lrp6 (low density lipoprotein receptor-related protein 6)
- Mark2 (MAP/microtubule affinity regulating kinase 2)
- Mark3 (MAP/microtubule affinity regulating kinase 3)
- Mc4r (melanocortin 4 receptor)
- Mfn2 (mitofusin 2)
- Nucks1 (nuclear casein kinase and cyclin-dependent kinase substrate 1)
- Pde3b (phosphodiesterase 3B, cGMP-inhibited)
- Plaat1 (phospholipase A and acyltransferase 1)
- Plaat3 (phospholipase A and acyltransferase 3)
- Plscr3 (phospholipid scramblase 3)
- Pnpla7 (patatin-like phospholipase domain containing 7)
- Ppa1 (pyrophosphatase (inorganic) 1)
- Pparg (peroxisome proliferator activated receptor gamma)
- Prdx3 (peroxiredoxin 3)
- Prxl2a (peroxiredoxin like 2A)
- Ptpn11 (protein tyrosine phosphatase, non-receptor type 11)
- Sik2 (salt inducible kinase 2)
- Zeb1 (zinc finger E-box binding homeobox 1)

Exact source: MP:0030967
